PAK4 (p21 (RAC1) activated kinase 4)
Homo sapiens, KEA3, Cheng.KSIN library

Content: kinase-substrate interactions compiled by Cheng and colleagues

Substrates (22):
ZAP70, CTNNB1, ANKS1A, WNK1, MTA1, KHDRBS2, ITGB5, KHDRBS1, ZHX1, HMGN1, NFATC4, LARP1, ARHGEF2, PXN, CTTN, RAN, DCP1A, CBL, BAD, LUC7L2, TP53, MAPK12
